PCNA complex
Nakaseomyces glabratus CBS 138, Gene Ontology annotations

A protein complex composed of three identical PCNA monomers, each comprising two similar domains, which are joined in a head-to-tail arrangement to form a homotrimer. Forms a ring-like structure in solution, with a central hole sufficiently large to accommodate the double helix of DNA. Originally characterized as a DNA sliding clamp for replicative DNA polymerases and as an essential component of the replisome, and has also been shown to be involved in other processes including Okazaki fragment processing, DNA repair, translesion DNA synthesis, DNA methylation, chromatin remodeling and cell cycle regulation.

Identifier: GO:0043626
Synonyms: PCNA homotrimer; proliferating cell nuclear antigen complex
Parent terms: is a DNA polymerase processivity factor complex; is a nuclear protein-containing complex
Aspect: cellular component
Evidence codes: IEA electronic annotation

Genes annotated directly (1):
- CAGL0D01716g: part of, IEA
